Organism: Homo sapiens
Source: Harmonizome dataset GO Biological Process Annotations
Set type: biological process
Association: gene-biological process associations from curated gene annotations
Measurement: association by literature curation

Genes (13):
GJA1, SLC8A1, ATP1A1, FKBP1B, CACNA1C, ATP1B1, ATP1A3, ATP1A2, PKP2, ATP1B2, RYR2, GJA5, PRKACA

Gene set: cell communication by electrical coupling involved in cardiac conduction
The process that mediates signaling interactions between one cell and another cell by transfer of current between their adjacent cytoplasms via intercellular protein channels and contributes to the process of cardiac conduction. (Gene Ontology, GO_0086064)
Link: http://amigo.geneontology.org/amigo/term/GO:0086064
